Organism: Homo sapiens
Source: Alliance of Genome Resources disease annotations
Evidence codes: IAGP association of genotype and phenotype

Associated genes (1):
- NUP107 (nucleoporin 107): implicated, IAGP

Disease: Galloway-Mowat syndrome 7
A Galloway-Mowat syndrome that has material basis in homozygous or compound heterozygous mutation in the NUP107 gene on chromosome 12q15.
Identifier: DOID:0061290
Synonyms: GAMOS7
Parent terms: is a autosomal recessive disease; is a Galloway-Mowat syndrome
